# Phrenic_nerve

Organism: Homo sapiens
Source: Enrichr library Jensen TISSUES
Set type: genes or proteins expressed in a tissue or cell type
Resource: http://tissues.jensenlab.org/

Genes (17):
ADAM17 ADAMTS1 AP5B1 CPS1 GAA HIF3A HTR1A MYCBP2 NTRK2 PACERR PHF2 PHOX2B PRB1 PVR SLC17A6 SPMIP8 ST7L
